GO term: positive regulation of filamentous growth of a population of unicellular organisms in response to pH
Species: Candida albicans SC5314
Database: Gene Ontology annotations
Description: Any process that activates or increases the frequency, rate or extent of filamentous growth of a population of unicellular organisms in response to pH.
Identifier: GO:1900743
Synonyms: up regulation of filamentous growth of a population of unicellular organisms in response to pH; up-regulation of filamentous growth of a population of unicellular organisms in response to pH; upregulation of filamentous growth of a population of unicellular organisms in response to pH
Parent terms: is a positive regulation of response to stimulus; is a positive regulation of filamentous growth of a population of unicellular organisms; is a regulation of filamentous growth of a population of unicellular organisms in response to pH
Regulates: positively regulates filamentous growth of a population of unicellular organisms in response to pH
Child terms with annotated genes: positive regulation of filamentous growth of a population of unicellular organisms in response to neutral pH (18)
Aspect: biological process
Evidence codes: IMP mutant phenotype

Genes annotated directly (6):
- CYR1 (adenylate cyclase): acts upstream of or within, IMP PMID:37933972
- EFG1 (KilA-N domain-containing central transcriptional regulator EFG1): acts upstream of or within, IMP PMID:37933972
- FLO8 (Flo8p): acts upstream of or within, IMP PMID:37933972
- HDA1 (histone deacetylase): acts upstream of or within, IMP PMID:20730094
- HGC1 (cyclin): acts upstream of or within, IMP PMID:37933972
- NDT80 (transcription factor): acts upstream of or within, IMP PMID:20097739

Further genes annotated to more specific terms (16):
- SRR1 (Srr1p)
- VPS11 (tethering complex subunit)
- CPH2 (Cph2p)
- CCN1 (Ccn1p)
- SRV2 (adenylate cyclase-binding protein)
- ASH1 (DNA-binding transcription repressor)
- BMH1 (14-3-3 family protein)
- MSS11 (Mss11p)
- UME6 (Zn(II)2Cys6 transcription factor UME6)
- SNF2 (SWI/SNF catalytic subunit)
- SWI1 (Swi1p)
- SSK1 (mitogen-activated protein kinase kinase kinase)
- CBK1 (serine/threonine protein kinase)
- GPA2 (guanine nucleotide-binding protein subunit alpha)
- GCN4 (amino acid starvation-responsive transcription factor)
- SIT4 (type 2A-related serine/threonine-protein phosphatase)
